Gene set: granulocyte
Species: Homo sapiens
Database: Harmonizome dataset TISSUES Curated Tissue Protein Expression Evidence Scores
Description: A polymorphonuclear white blood cell with granule-containingcytoplasm. In humans the granulocytes are also classified as polymorphonuclear leucocytes and are subdivided according to the staining properties of the granules into eosinophils, basophils and neutrophils, some invertebrate blood cells are also referred to, not very helpfully, as granulocytes. (BRENDA Tissue and Enzyme Source Ontology, BTO_0000539)
Set type: tissue
Association: protein-tissue associations by integrating evidence from manual literature curation
Measurement: association by literature curation

Genes (43):
- FIP1L1 (factor interacting with PAPOLA and CPSF1)
- BLTP1 (bridge-like lipid transfer protein family member 1)
- PRSS21 (serine protease 21)
- S100A8 (S100 calcium binding protein A8)
- CTSG (cathepsin G)
- MMP8 (matrix metallopeptidase 8)
- TAPBP (TAP binding protein)
- SIGLEC8 (sialic acid binding Ig like lectin 8)
- GCA (grancalcin)
- VNN3P (vanin 3, pseudogene)
- LCN2 (lipocalin 2)
- CD164 (CD164 molecule)
- RAC2 (Rac family small GTPase 2)
- CXCL8 (C-X-C motif chemokine ligand 8)
- TREM1 (triggering receptor expressed on myeloid cells 1)
- CXCR4 (C-X-C motif chemokine receptor 4)
- SIRPB1 (signal regulatory protein beta 1)
- LAT2 (linker for activation of T cells family member 2)
- PLBD1 (phospholipase B domain containing 1)
- PTAFR (platelet activating factor receptor)
- HRH4 (histamine receptor H4)
- PDGFRA (platelet derived growth factor receptor alpha)
- GAB3 (GRB2 associated binding protein 3)
- HCAR2 (hydroxycarboxylic acid receptor 2)
- TNFSF13B (TNF superfamily member 13b)
- ALOX15 (arachidonate 15-lipoxygenase)
- CDC42 (cell division cycle 42)
- PRTN3 (proteinase 3)
- VNN2 (vanin 2)
- STX4 (syntaxin 4)
- S100A12 (S100 calcium binding protein A12)
- SNAP23 (synaptosome associated protein 23)
- ARHGDIA (Rho GDP dissociation inhibitor alpha)
- MMP9 (matrix metallopeptidase 9)
- GCH1 (GTP cyclohydrolase 1)
- SLURP1 (secreted LY6/PLAUR domain containing 1)
- SMAP2 (small ArfGAP2)
- AZU1 (azurocidin 1)
- SELPLG (selectin P ligand)
- FPR2 (formyl peptide receptor 2)
- TNFRSF1A (TNF receptor superfamily member 1A)
- ELANE (elastase, neutrophil expressed)
- VSTM1 (V-set and transmembrane domain containing 1)
